premature ejaculation
Mus musculus, Alliance of Genome Resources disease annotations

The emission of SEMEN and seminal fluid during the act of preparation for sexual intercourse, i.e. before there is penetration, or shortly after penetration.

Identifier: DOID:13709
Synonyms: Ejaculatio Praecox; Premature Ejaculations
Parent terms: is a psychosexual disorder; is a sexual dysfunction
Evidence codes: IEA electronic annotation

Associated genes (2):
- Bdnf (brain derived neurotrophic factor): marker via orthology, IEA based on Bdnf (Rno)
- Tph2 (tryptophan hydroxylase 2): marker via orthology, IEA based on Tph2 (Rno)
